# NLS-bearing protein import into nucleus (GO:0006607)

Organism: Saccharomyces cerevisiae
Source: YeastEnrichr library GO Biological Process 2018
Set type: genes annotated to a Gene Ontology biological process

Genes (18):
- NUP100 (FG-nucleoporin NUP100)
- NUP159 (FG-nucleoporin NUP159)
- PSE1 (importin PSE1)
- KAP104 (Kap104p)
- ASM4 (FG-nucleoporin ASM4)
- NUP57 (FG-nucleoporin NUP57)
- NUP145 (nucleocytoplasmic transporter NUP145)
- KAP95 (karyopherin beta)
- NUP42 (FG-nucleoporin NUP42)
- YRB1 (Ran GTPase-binding protein YRB1)
- KAP123 (karyopherin KAP123)
- NUP49 (FG-nucleoporin NUP49)
- NUP60 (FG-nucleoporin NUP60)
- NUP53 (FG-nucleoporin NUP53)
- NUP1 (FG-nucleoporin NUP1)
- NUP2 (nucleoporin NUP2)
- SRP1 (karyopherin alpha)
- NSP1 (FG-nucleoporin NSP1)
